Cytotoxic T cell, Lung
Homo sapiens, CellMarker 2.0

Cell Ontology: CL:0000910
Papers: scRNA-seq assessment of the human lung, spleen, and esophagus tissue stability after cold preservation. Genome biology 2020 (PMID 31892341)
Tissue: Lung
Condition: normal

Marker genes (3):
- GNLY (granulysin): experiment (PMID 31892341)
- PRF1 (perforin 1): experiment (PMID 31892341)
- GZMB (granzyme B): experiment (PMID 31892341)
